Organism: Homo sapiens
Source: miEAA, GO Annotations indirect mature

microRNAs (23):
- hsa-miR-103a-3p
- hsa-miR-107
- hsa-miR-124-3p
- hsa-miR-134-5p
- hsa-miR-16-5p
- hsa-miR-202-5p
- hsa-miR-3124-3p
- hsa-miR-337-3p
- hsa-miR-3685
- hsa-miR-384
- hsa-miR-3927-5p
- hsa-miR-4652-3p
- hsa-miR-4743-3p
- hsa-miR-4768-5p
- hsa-miR-564
- hsa-miR-627-3p
- hsa-miR-6809-3p
- hsa-miR-6817-3p
- hsa-miR-6833-3p
- hsa-miR-6845-3p
- hsa-miR-6873-3p
- hsa-miR-7110-3p
- hsa-miR-9-5p

microRNA set: behavioral response to ethanol (GO:0048149)
